IRF1
Homo sapiens, miEAA, TransmiR Transcription factors precursor

microRNAs (665):
hsa-let-7f-2, hsa-let-7i, hsa-mir-101-1, hsa-mir-101-2, hsa-mir-10392, hsa-mir-10393, hsa-mir-10394, hsa-mir-10395, hsa-mir-10396a, hsa-mir-10397, hsa-mir-10398, hsa-mir-10399, hsa-mir-103a-1, hsa-mir-103a-2, hsa-mir-10400, hsa-mir-10525, hsa-mir-106b, hsa-mir-107, hsa-mir-10a, hsa-mir-1178, hsa-mir-1180, hsa-mir-1181, hsa-mir-1183, hsa-mir-1184-1, hsa-mir-12119,
hsa-mir-12127, hsa-mir-12130, hsa-mir-12133, hsa-mir-12136, hsa-mir-1225, hsa-mir-1226, hsa-mir-1227, hsa-mir-1229, hsa-mir-1233-1, hsa-mir-1233-2, hsa-mir-1234, hsa-mir-1236, hsa-mir-1244-1, hsa-mir-1248, hsa-mir-1249, hsa-mir-1255a, hsa-mir-1255b-2, hsa-mir-1260b, hsa-mir-1266, hsa-mir-1268b, hsa-mir-1271, hsa-mir-1273h, hsa-mir-1276, hsa-mir-1277, hsa-mir-1278,
hsa-mir-128-1, hsa-mir-1281, hsa-mir-1282, hsa-mir-1284, hsa-mir-1285-1, hsa-mir-1287, hsa-mir-1288, hsa-mir-1289-1, hsa-mir-1290, hsa-mir-1291, hsa-mir-1292, hsa-mir-1294, hsa-mir-1296, hsa-mir-1302-10, hsa-mir-1302-11, hsa-mir-1302-2, hsa-mir-1302-3, hsa-mir-1302-9, hsa-mir-1303, hsa-mir-1304, hsa-mir-1306, hsa-mir-1307, hsa-mir-130b, hsa-mir-1322, hsa-mir-1343,
hsa-mir-142, hsa-mir-144, hsa-mir-146a, hsa-mir-146b, hsa-mir-148a, hsa-mir-148b, hsa-mir-151a, hsa-mir-153-2, hsa-mir-1537, hsa-mir-1539, hsa-mir-155, hsa-mir-15a, hsa-mir-15b, hsa-mir-16-1, hsa-mir-16-2, hsa-mir-17, hsa-mir-1825, hsa-mir-1827, hsa-mir-1843, hsa-mir-185, hsa-mir-186, hsa-mir-18a, hsa-mir-1908, hsa-mir-1909, hsa-mir-191,
hsa-mir-1913, hsa-mir-1914, hsa-mir-19a, hsa-mir-19b-1, hsa-mir-203a, hsa-mir-20a, hsa-mir-21, hsa-mir-210, hsa-mir-2110, hsa-mir-2116, hsa-mir-219a-1, hsa-mir-22, hsa-mir-2277, hsa-mir-2278, hsa-mir-2355, hsa-mir-23b, hsa-mir-24-1, hsa-mir-2467, hsa-mir-25, hsa-mir-26a-1, hsa-mir-26a-2, hsa-mir-26b, hsa-mir-27b, hsa-mir-2909, hsa-mir-29b-2,
hsa-mir-29c, hsa-mir-301a, hsa-mir-301b, hsa-mir-3064, hsa-mir-30a, hsa-mir-30c-1, hsa-mir-30e, hsa-mir-3115, hsa-mir-3121, hsa-mir-3122, hsa-mir-3124, hsa-mir-3128, hsa-mir-3130-2, hsa-mir-3132, hsa-mir-3133, hsa-mir-3136, hsa-mir-3137, hsa-mir-3138, hsa-mir-3140, hsa-mir-3142, hsa-mir-3143, hsa-mir-3146, hsa-mir-3150a, hsa-mir-3153, hsa-mir-3157,
hsa-mir-3158-1, hsa-mir-3160-1, hsa-mir-3162, hsa-mir-3163, hsa-mir-3164, hsa-mir-3165, hsa-mir-3173, hsa-mir-3175, hsa-mir-3176, hsa-mir-3177, hsa-mir-3178, hsa-mir-3180-1, hsa-mir-3180-2, hsa-mir-3180-3, hsa-mir-3180-4, hsa-mir-3180-5, hsa-mir-3181, hsa-mir-3183, hsa-mir-3184, hsa-mir-3185, hsa-mir-3188, hsa-mir-3189, hsa-mir-3190, hsa-mir-3191, hsa-mir-3192,
hsa-mir-3193, hsa-mir-3196, hsa-mir-3197, hsa-mir-3198-1, hsa-mir-3198-2, hsa-mir-3199-2, hsa-mir-32, hsa-mir-3202-1, hsa-mir-3202-2, hsa-mir-320a, hsa-mir-320b-2, hsa-mir-320c-1, hsa-mir-320e, hsa-mir-330, hsa-mir-335, hsa-mir-339, hsa-mir-33a, hsa-mir-33b, hsa-mir-342, hsa-mir-361, hsa-mir-3611, hsa-mir-3613, hsa-mir-3614, hsa-mir-3615, hsa-mir-3618,
hsa-mir-3620, hsa-mir-3646, hsa-mir-3648-2, hsa-mir-3651, hsa-mir-3652, hsa-mir-3654, hsa-mir-3655, hsa-mir-3660, hsa-mir-3661, hsa-mir-3662, hsa-mir-3671, hsa-mir-3677, hsa-mir-3678, hsa-mir-3688-2, hsa-mir-3691, hsa-mir-3692, hsa-mir-375, hsa-mir-378d-2, hsa-mir-378j, hsa-mir-3909, hsa-mir-3912, hsa-mir-3913-1, hsa-mir-3913-2, hsa-mir-3916, hsa-mir-3917,
hsa-mir-3925, hsa-mir-3926-1, hsa-mir-3939, hsa-mir-3940, hsa-mir-3942, hsa-mir-3944, hsa-mir-3978, hsa-mir-423, hsa-mir-425, hsa-mir-4258, hsa-mir-4278, hsa-mir-4290, hsa-mir-4295, hsa-mir-4306, hsa-mir-4308, hsa-mir-4312, hsa-mir-4315-1, hsa-mir-4315-2, hsa-mir-4317, hsa-mir-4434, hsa-mir-4435-1, hsa-mir-4435-2, hsa-mir-4438, hsa-mir-4440, hsa-mir-4441,
hsa-mir-4442, hsa-mir-4444-1, hsa-mir-4448, hsa-mir-4449, hsa-mir-4453, hsa-mir-4457, hsa-mir-4458, hsa-mir-4466, hsa-mir-4467, hsa-mir-4479, hsa-mir-4482, hsa-mir-4485, hsa-mir-4498, hsa-mir-4503, hsa-mir-4504, hsa-mir-4505, hsa-mir-4506, hsa-mir-4508, hsa-mir-4511, hsa-mir-4512, hsa-mir-4514, hsa-mir-4515, hsa-mir-4517, hsa-mir-4519, hsa-mir-451a,
hsa-mir-451b, hsa-mir-4520-2, hsa-mir-4522, hsa-mir-4523, hsa-mir-4525, hsa-mir-4529, hsa-mir-4530, hsa-mir-4534, hsa-mir-454, hsa-mir-4632, hsa-mir-4633, hsa-mir-4635, hsa-mir-4638, hsa-mir-4639, hsa-mir-4640, hsa-mir-4642, hsa-mir-4644, hsa-mir-4645, hsa-mir-4646, hsa-mir-4648, hsa-mir-4651, hsa-mir-4653, hsa-mir-4655, hsa-mir-4657, hsa-mir-4658,
hsa-mir-4659a, hsa-mir-4659b, hsa-mir-4660, hsa-mir-4663, hsa-mir-4666a, hsa-mir-4667, hsa-mir-4668, hsa-mir-4676, hsa-mir-4677, hsa-mir-4687, hsa-mir-4688, hsa-mir-4690, hsa-mir-4691, hsa-mir-4695, hsa-mir-4706, hsa-mir-4707, hsa-mir-4709, hsa-mir-4716, hsa-mir-4720, hsa-mir-4721, hsa-mir-4722, hsa-mir-4723, hsa-mir-4724, hsa-mir-4726, hsa-mir-4727,
hsa-mir-4728, hsa-mir-4729, hsa-mir-4730, hsa-mir-4732, hsa-mir-4738, hsa-mir-4742, hsa-mir-4743, hsa-mir-4744, hsa-mir-4745, hsa-mir-4748, hsa-mir-4749, hsa-mir-4750, hsa-mir-4751, hsa-mir-4753, hsa-mir-4754, hsa-mir-4755, hsa-mir-4756, hsa-mir-4757, hsa-mir-4761, hsa-mir-4765, hsa-mir-4766, hsa-mir-4771-2, hsa-mir-4772, hsa-mir-4774, hsa-mir-4775,
hsa-mir-4779, hsa-mir-4781, hsa-mir-4782, hsa-mir-4784, hsa-mir-4786, hsa-mir-4793, hsa-mir-4794, hsa-mir-4795, hsa-mir-4796, hsa-mir-4800, hsa-mir-4802, hsa-mir-4804, hsa-mir-484, hsa-mir-4999, hsa-mir-499a, hsa-mir-5001, hsa-mir-5004, hsa-mir-5006, hsa-mir-5009, hsa-mir-5047, hsa-mir-5087, hsa-mir-5088, hsa-mir-5090, hsa-mir-5091, hsa-mir-5092,
hsa-mir-5094, hsa-mir-5187, hsa-mir-5188, hsa-mir-5189, hsa-mir-5191, hsa-mir-5193, hsa-mir-544b, hsa-mir-548al, hsa-mir-548ar, hsa-mir-548as, hsa-mir-548aw, hsa-mir-548bb, hsa-mir-548d-1, hsa-mir-548e, hsa-mir-548h-2, hsa-mir-548j, hsa-mir-548k, hsa-mir-548l, hsa-mir-548o-2, hsa-mir-548s, hsa-mir-548t, hsa-mir-548u, hsa-mir-548v, hsa-mir-548z, hsa-mir-550a-1,
hsa-mir-554, hsa-mir-555, hsa-mir-558, hsa-mir-5581, hsa-mir-5582, hsa-mir-5585, hsa-mir-5587, hsa-mir-562, hsa-mir-568, hsa-mir-5682, hsa-mir-5687, hsa-mir-5690, hsa-mir-5692b, hsa-mir-5692c-2, hsa-mir-5695, hsa-mir-5696, hsa-mir-5697, hsa-mir-5698, hsa-mir-570, hsa-mir-5700, hsa-mir-5702, hsa-mir-5706, hsa-mir-5707, hsa-mir-578, hsa-mir-5787,
hsa-mir-579, hsa-mir-580, hsa-mir-581, hsa-mir-582, hsa-mir-583, hsa-mir-586, hsa-mir-588, hsa-mir-589, hsa-mir-591, hsa-mir-593, hsa-mir-595, hsa-mir-597, hsa-mir-6073, hsa-mir-6079, hsa-mir-608, hsa-mir-6080, hsa-mir-6081, hsa-mir-609, hsa-mir-611, hsa-mir-612, hsa-mir-6124, hsa-mir-6125, hsa-mir-6127, hsa-mir-613, hsa-mir-6132,
hsa-mir-6133, hsa-mir-616, hsa-mir-623, hsa-mir-626, hsa-mir-627, hsa-mir-628, hsa-mir-629, hsa-mir-630, hsa-mir-632, hsa-mir-635, hsa-mir-636, hsa-mir-637, hsa-mir-638, hsa-mir-639, hsa-mir-640, hsa-mir-642a, hsa-mir-643, hsa-mir-644a, hsa-mir-647, hsa-mir-648, hsa-mir-6501, hsa-mir-6504, hsa-mir-6505, hsa-mir-6506, hsa-mir-6508,
hsa-mir-6509, hsa-mir-6511a-1, hsa-mir-6511b-1, hsa-mir-6512, hsa-mir-6513, hsa-mir-6514, hsa-mir-6515, hsa-mir-6516, hsa-mir-652, hsa-mir-6529, hsa-mir-658, hsa-mir-659, hsa-mir-664a, hsa-mir-664b, hsa-mir-671, hsa-mir-6719, hsa-mir-6721, hsa-mir-6728, hsa-mir-6729, hsa-mir-6732, hsa-mir-6733, hsa-mir-6735, hsa-mir-6736, hsa-mir-6739, hsa-mir-6741,
hsa-mir-6742, hsa-mir-6743, hsa-mir-6747, hsa-mir-6748, hsa-mir-6749, hsa-mir-6750, hsa-mir-6751, hsa-mir-6752, hsa-mir-6753, hsa-mir-6754, hsa-mir-6755, hsa-mir-6757, hsa-mir-6758, hsa-mir-6759, hsa-mir-676, hsa-mir-6762, hsa-mir-6763, hsa-mir-6764, hsa-mir-6766, hsa-mir-6767, hsa-mir-6768, hsa-mir-6769a, hsa-mir-6770-1, hsa-mir-6770-3, hsa-mir-6776,
hsa-mir-6777, hsa-mir-6778, hsa-mir-6779, hsa-mir-6780a, hsa-mir-6780b, hsa-mir-6781, hsa-mir-6783, hsa-mir-6784, hsa-mir-6785, hsa-mir-6786, hsa-mir-6789, hsa-mir-6790, hsa-mir-6791, hsa-mir-6793, hsa-mir-6795, hsa-mir-6796, hsa-mir-6797, hsa-mir-6798, hsa-mir-6799, hsa-mir-6800, hsa-mir-6801, hsa-mir-6802, hsa-mir-6803, hsa-mir-6804, hsa-mir-6805,
hsa-mir-6806, hsa-mir-6807, hsa-mir-6810, hsa-mir-6812, hsa-mir-6815, hsa-mir-6816, hsa-mir-6817, hsa-mir-6819, hsa-mir-6820, hsa-mir-6821, hsa-mir-6823, hsa-mir-6824, hsa-mir-6825, hsa-mir-6826, hsa-mir-6830, hsa-mir-6831, hsa-mir-6832, hsa-mir-6833, hsa-mir-6834, hsa-mir-6835, hsa-mir-6836, hsa-mir-6837, hsa-mir-6838, hsa-mir-6839, hsa-mir-6840,
hsa-mir-6842, hsa-mir-6844, hsa-mir-6847, hsa-mir-6848, hsa-mir-6849, hsa-mir-6850, hsa-mir-6851, hsa-mir-6852, hsa-mir-6853, hsa-mir-6854, hsa-mir-6855, hsa-mir-6857, hsa-mir-6859-1, hsa-mir-6861, hsa-mir-6862-1, hsa-mir-6862-2, hsa-mir-6864, hsa-mir-6865, hsa-mir-6866, hsa-mir-6868, hsa-mir-6869, hsa-mir-6871, hsa-mir-6873, hsa-mir-6874, hsa-mir-6877,
hsa-mir-6878, hsa-mir-6879, hsa-mir-6883, hsa-mir-6884, hsa-mir-6885, hsa-mir-6886, hsa-mir-6889, hsa-mir-6890, hsa-mir-6891, hsa-mir-6894, hsa-mir-6895, hsa-mir-7-1, hsa-mir-7106, hsa-mir-7109, hsa-mir-7110, hsa-mir-7111, hsa-mir-7113, hsa-mir-7114, hsa-mir-744, hsa-mir-761, hsa-mir-762, hsa-mir-766, hsa-mir-769, hsa-mir-770, hsa-mir-7703,
hsa-mir-7705, hsa-mir-7845, hsa-mir-7846, hsa-mir-7851, hsa-mir-7854, hsa-mir-7856, hsa-mir-7974, hsa-mir-7976, hsa-mir-8055, hsa-mir-8059, hsa-mir-8061, hsa-mir-8066, hsa-mir-8072, hsa-mir-8075, hsa-mir-8077, hsa-mir-8085, hsa-mir-8086, hsa-mir-877, hsa-mir-9-2, hsa-mir-922, hsa-mir-92a-1, hsa-mir-92b, hsa-mir-93, hsa-mir-933, hsa-mir-936,
hsa-mir-939, hsa-mir-940, hsa-mir-941-1, hsa-mir-941-2, hsa-mir-941-3, hsa-mir-941-4, hsa-mir-941-5, hsa-mir-942, hsa-mir-943, hsa-mir-95, hsa-mir-98, hsa-mir-9898, hsa-mir-9902-1, hsa-mir-9902-2, hsa-mir-9986
